Regulon: dof43 binding targets (part 2 of 2)
Species: Arabidopsis thaliana
Database: Plant Cistrome DAP-seq (O'Malley et al. 2016)
Family: C2C2dof
GEO sample: GSM1925201
Assay: DAP-seq on PCR-amplified, unmethylated leaf genomic DNA
Peaks: 19070
Target rule: peak summit from 1,000 bp upstream to 200 bp downstream of the gene start

Genes with a peak near their start, continued:
AT2G39790, AT5G64710, AT4G27350, AT2G17300, GPX2, AR401, MIR169e, AT3G13630, TGA7, AT3G20557, GAPCP-1, LNO1, AT1G08210, HTA6, AT1G44542, PIF7, AT1G04660, PDE135, AT4G18280, PRP39, GATA1, NUDT5, AT5G25030, ERF8, LPPgamma,
ILP1, AT1G10040, SFH3, OFP17, AT2G24060, FIP1, GS2, AT5G10946, AT1G72540, AT3G52740, AT5G42200, AT4G01410, AT1G14480, FAF2, AT3G24517, AT3G17265, AT2G04235, AT4G19180, AT5G19950, SNC4, BLI, DUF 10, AT5G46810, AT2G40360, UBP18,
AT4G34630, MYB32, CID8, AT2G03955, AT5G23240, AT1G09410, AT3G15670, AT5G07040, AT5G27560, AT3G61790, AT4G08640, PPH, AT2G14692, AT1G69572, AT1G34030, AT2G39320, AT3G26370, MES19, IAA16, DOF2, SOS2, LD, B ALPHA, AT5G66820, AT4G14060,
AIR3, AT3G63450, SCE1, NUDT3, AT3G56520, SGR5, AT1G70870, AT5G05985, AT3G48480, SGT1B, MIR157a, AT5G56365, BKI1, AT3G03070, AT1G28750, AT5G02930, CF9, CYP81D5, AT1G36942, TOM22-V, AT1G80000, PHT4;1, AT5G59210, KICP-02, CLE16,
IAA15, EMB2759, NIK3, AT1G15370, AT1G70250, CPR1, ENODL14, CB5-C, AT3G13980, AT1G76405, BR6OX2, VLN4, HEMA3, AT1G33900, AT2G04305, RABA1b, AT4G02210, MSL6, AT3G44830, AT4G14930, FRA3, MUM2, TAFII59, TPR12, AT2G20721,
QRT2, AT3G59460, AT3G06435, AT4G15650, AT1G32928, AT1G71690, AT5G11910, AT1G18770, RHA1, AT4G22212, PAP14, GAI, AT2G34280, AT5G03250, AIP2, EDA14, AT1G55475, AT3G06150, ERF9, AT3G44760, AT1G06340, AHP4, AT5G18260, RGP1, SERK5,
MIR169l, AT1G20670, AT3G20898, NRPB5, AT5G47000, MIR156e, cwINV6, MIR399c, CRK18, CYP705A27, AT5G52280, AT2G19010, AT5G11330, NPG1, AT1G22810, AT3G57940, AT1G24420, TOC120, CDKB1;2, AT1G72890, AT2G39280, AT3G07000, FZR2, AO, AT5G16880,
AT5G54370, GH9B8, GAMMA CAL1, AT1G22490, AT3G26820, AT1G06149, AT5G48500, AtVEX1, AT5G10750, AT4G17990, AT4G31248, AT5G22850, AT5G57700, MIR393b, NHL1, OFP2, AT3G63210, AT5G56100, AT3G01490, AT3G14780, AT1G76550, AT2G20550, AT3G59670, AT5G50290, AT3G62970,
AT4G32272, IDN2, AT1G18950, SETH6, ROC7, AT2G27130, MYB87, ROC1, AT3G08943, AT5G07322, AT5G04120, AT2G21080, PP2-B11, MKK6, DBP1, SOG1, CRF6, DIC2, YSL8, AT4G12140, CCOAMT, AT5G21030, SNAP33, AT3G25014, AT1G25320,
AT2G33840, AT2G17650, VAM3, AT1G67790, AT1G53035, RALFL3, RHS19, AT3G22440, AT5G20810, GID1C, SEC8, cdc2cAt, IREG1, AT3G13040, AT1G05060, AT5G47435, AT3G06210, AT4G14090, DHDPS1, AT2G23040, MC6, AT5G41740, AT1G63295, GUN5, RIP2,
AT1G24480, AT1G05710, OTP43, FAD2, AT5G06130, AT3G23960, AT3G11402, RLK1, AT5G07580, CYCA2;1, CUL3, sks18, AT3G53950, AT5G53144, AT4G21310, ACLA-3, AT4G32780, AT3G63050, AT3G22810, AT5G38080, TRB2, PERK1, AT3G46690, PFK7, AT3G61950,
AT2G02290, AT5G23360, BZIP9, CSY2, SKS6, AT2G33400, AT2G11200, AT3G27390, AT1G19320, AT3G44690, AT1G58055, HIR2, GATL5, AT1G71866, AT1G70040, MPK20, APK1A, AT1G62320, CCMH, SRP3, AT5G01960, AT1G56700, AT2G33620, AT3G20380, AT5G26300,
AT3G24518, DFD, AOC2, EMB2794, ATL5, BIP3, XTH18, AT4G28440, AT5G55055, IDL3, AT4G10930, AT5G56120, AT2G13295, SVL3, AT3G22970, UGP1, SAUR36, AT5G41060, UNE9, AT3G48550, WRKY65, AT1G15740, PAL3, AT2G25460, TPR4,
PAP19, AT5G15710, AT5G07360, AT4G32800, FH6, AT1G06810, AT4G02610, GUT15, AT4G02425, AT1G11572, VTE5, AT5G51250, AT1G29730, THY-1, AT2G01220, AT5G49215, MYB61, AT3G43270, AT4G20820, AT4G19050, MBD9, AT1G29195, AT3G09505, AT3G61825, RLP46,
CYSD1, AT3G10760, AT5G52660, KAN2, PUP6, AT5G11020, AT1G43690, AT3G50695, ALG10, AT4G16050, SWEET7, AT2G25070, AT5G45320, IQD26, AT1G67238, AT3G10526, AT3G48230, AT5G40270, AT3G29797, HOL1, HHP1, EFE, SP1L2, GXMT1, REM1,
AT5G40640, AT5G26848, AT2G01100, CAM5, AGL33, AT5G28690, AK-HSDH II, CNGC14, AT2G38995, AT5G38310, WPP1, AT2G03770, FMA, AT4G16770, AT3G13910, AT5G23760, C2, AT3G14410, HP6, AT5G24430, ZIFL2, AT1G64625, AT3G49950, NAC3, AT4G13505,
PYL4, ARF3, AT1G18430, ZIFL1, AT3G22100, GSTU10, AT3G58630, AT2G15240, ARIA, AT2G19210, AT1G47370, NHX8, AT2G32060, ATFP8, AT5G28824, AT1G16170, NAT7, AT2G28770, AT5G05200, AT4G31000, AT3G08660, AT4G01400, AT1G16310, AT1G02470, AT1G01250,
AT2G43530, PRK5, RGP2, AT1G13640, MIR156d, MPK14, PHT1;9, PIN3, AT3G45400, AT4G08039, RNS2, AMY3, AT2G28540, AT3G12915, AT5G08230, J8, CYP735A2, AT1G77890, AT5G12850, AT4G09070, AT4G38070, SNF4, AT3G08020, AT1G54680, AT5G05840,
HIS4, AT4G25780, AT5G54980, AT5G17730, AT2G27740, AT1G77405, CASP, AT1G22610, AT5G02330, AT5G01950, AT4G00130, AT1G48970, AT1G52300, AT3G25260, AT2G48080, AT5G16700, AT1G65342, AT1G80640, AT5G23540, ECT3, AT5G09630, AT2G37530, TRFL8, MUB1, AT3G52260,
AT3G06590, CDS1, RR18, AT4G04953, LBD33, HDA6, AT4G12830, AT3G59150, AT1G13195, PIP1;5, LCR66, AT4G19150, EXO70G1, GRF6, FUS9, AT5G27230, MYB36, SYN2, MKK4, AT2G19796, AT1G70150, TOR, AT1G65570, AT1G67330, AT2G46380,
APK2B, CYCB3;1, GR1, AT5G55750, MSS3, AT5G11470, AT1G77750, PIN6, AT1G80620, KLCR2, AT4G21500, AT5G22270, MLP165, MIR390a, AT2G37520, AT1G20135, RRS1, AT2G43730, SS3, AT4G19460, AGD6, AT3G28540, AT5G23890, AT5G47130, AT3G18420,
MYB83, AT5G40830, AT5G62150, AT4G10925, AT5G48660, RLP24, ERF5, ZCF61, AT3G59730, MRLK, AT3G15356, AT1G50040, AT1G09470, AT4G13590, NAC019, AT4G32290, AT2G28401, AT3G60690, AT5G26320, AT1G26798, AT4G18440, FLA12, AT3G24420, SCL3, PHR1,
AT1G69990, AT1G03040, PSB27, WRKY15, AT2G37930, AT3G26934, AT4G28811, AT2G30933, CRK30, AT4G14990, AT1G11300, NLP7, AT5G22860, AT1G67340, RAD9, AT5G58410, AT3G20200, AT4G28940, AT5G65240, AT5G47260, AT1G54020, AT1G01390, AT4G22730, AT1G34640, AT4G38010,
MLO4, MSP2, AT2G05270, AGL24, AT5G63063, AT2G26030, AT3G49051, AT4G11750, AT5G41140, AT5G49210, HSF1, AT5G53780, HMGB6, AT3G47965, UMAMIT20, AT2G32240, AT3G46240, AT2G36410, AT4G00305, AT1G62420, AT1G45010, HB34, AT4G10740, AT5G04550, AT3G48070,
AT3G18940, AT5G16940, AT1G03760, AT3G63340, AT4G15160, PRR9, AT5G41760, PYL7, AT3G09970, AT5G20220, SRG1, ABCI16, HB33, AT3G54400, ERG28, AT3G25240, CYCA3;3, AT1G13360, TPR16, AT5G02550, PAL4, AT3G57710, SOM, AT4G15680, AT4G24140,
AT1G50140, AT5G57720, QS, AT2G46060, AT5G13090, ROC5, IRT2, BGLU11, GPP1, MPK1, TBL43, AT3G52360, HCF164, AT3G07720, HA3, AT1G17510, TRM21, EEL, SPX4, AT1G65130, NF-YB5, AT5G63180, AT1G05520, AT5G61330, AT2G39690,
AT5G05090, AT3G24542, AT3G51290, MAM1, AT4G11270, LBO1, AT5G38212, VAT1, AT5G04267, AT1G20210, IDH2, AT2G27505, AT3G48298, AT5G14090, AT1G44760, AT2G48060, NAC014, ORC4, AT5G07310, AT1G30050, ATCSLC08, AT3G22620, AT2G11910, AT1G07120, AT1G14686,
AT3G62400, AT1G21740, AT1G65541, AT3G22968, AT3G04855, AT5G57040, ATBFRUCT1, CYCD3;3, MIR397a, ENDO4, AT5G53030, BBX13, AT4G13918, SPS3F, AT5G19960, MYB2, AT3G62790, AT4G07825, AT5G03460, AT1G44770, AT2G32788, AT5G23405, AT2G04020, AT5G16040, BZS1,
AT2G34730, SPX3, AT3G12950, AT2G41905, MES15, AT1G13630, ANTR2, AT1G03720, RING1B, AT4G37100, PDAT, AT3G48200, AT4G21930, STRS2, EXPA15, MIR417, EMB1467, AT1G48170, AT2G15320, AT3G01060, AT1G75760, CDS4, ATARD2, AT2G06020, LHCB2.1,
AT1G48750, AT1G02380, SWEET12, AT5G01570, iqd33, AT5G14920, ATTPS6, PSAG, AT2G05914, scpl41, AT3G54070, IAMT1, AT2G44770, RTFL2, AT4G13330, PAH1, AT2G32280, bZIP2, AGO7, AT3G30222, NFU1, AT2G39710, SNOR95, AT2G27790, AT3G52490,
AT5G04500, AT3G12470, LSM1B, AT3G17400, AT2G38510, CYP722A1, AT2G14830, FUT2, AT3G56760, AT3G52580, AT2G32310, AT5G51770, AT1G11175, AT3G59610, CYP71A13, AT3G15240, AT4G22214, KPL, RDR1, AT1G29370, DSK2, AT1G53380, SUA, AT3G33528, AT1G12440,
AT4G18425, AT5G42570, AT2G19220, GSTU15, AT5G05210, AT1G72570, AT5G35945, AT1G74580, AT1G62840, WHY1, AT3G06390, SHN1, RGLG1, AT5G07330, AT4G32820, AT3G09310, FUT5, AT2G28400, FBP7, AGP27, AT2G18876, AT4G02410, AT1G48530, PK1B, PUX3,
bHLH121, ACBP1, AT2G15900, AT1G09400, AT5G39785, AT5G18840, CDPMEK, RPL3B, AT1G09421, AT2G40820, TLP3, AT5G51190, AT1G71420, WAK4, AT5G65660, ARO4, AT4G17900, LpxB, AT1G27250, AT5G17073, AT4G27890, TIC110, AT5G37740, AT1G65070, AT1G15010,
AAP3, AT4G29640, AT2G43120, AT5G66520, AT5G23155, AT1G55290, AT4G37420, CYCB2;4, AT3G22730, AT5G48800, AT5G49800, AT1G80120, AT3G19810, AT5G24600, AT3G59980, SULTR3;5, AT3G44080, AT1G70400, AT1G70110, AT4G31410, AT3G61610, PUB17, AT1G77885, AT5G13030, AT2G46455,
AREB3, AT5G67490, AT1G28570, AAE18, AT2G23700, NAC036, AT1G20500, AT2G28580, SHM7, AT3G23172, AARE, AT3G24929, NPGR2, AT5G15660, AT3G55430, AT5G24760, AT1G44160, LECRKA4.3, Kin3, AT4G28690, AT1G70470, AT5G45350, PGR3, AT1G77290, HB1,
CCoAOMT1, TYRDC, AT2G01275, D27, AT5G20090, alpha-ADR, DJ1A, AT5G39230, AT1G09500, AT2G32030, AT1G28390, AT3G17800, GPK1, AtRZ-1b, GLR2.9, AT2G39795, XTH14, BGLU7, AT4G10540, PIP2;8, AT5G17470, AT3G53310, SEP2, AT1G08710, AT4G13580,
CHR34, AT1G64840, AT2G22520, AT5G54950, AT1G76190, AT1G51480, CBF4, AT5G62560, SLAH1, NIP2;1, AT5G16286, AT3G54270, AT3G18790, HB30, AT1G14010, MKK5, Cand1, CYCD3;1, AT1G51130, AT5G46500, XYL4, AT2G18480, AT3G27420, AT5G64150, GGH1,
CRK1, AT1G14688, RALFL9, EMB2217, AT4G26130, AT5G60610, SAC51, AT1G80540, PAB4, AT3G61670, AT1G06900, SPH8, NAC004, AT3G32960, MAC3A, AT5G51360, tny, RIP4, AT2G30160, AT1G68140, AT2G40450, MIR776, AT4G23530, AT2G16980, XRI1,
AT3G10986, emb1997, CLE14, AT1G11185, WRKY25, HB-1, AT5G05010, AT3G22580, AT1G33950, AT1G24360, AT5G55510, AT3G50420, UNE15, MYB80, AT1G62030, AT5G40600, CYCA1;2, AT5G05300, ENODL9, AT3G23685, SCRL14, AT5G47730, AtHB23, PP2-B14, AT1G14250,
CARA, AT1G50760, HAB1, AT5G43695, AT5G60400, AT4G23390, AT1G19430, XTH11, AT5G24870, AT5G66710, AT5G26070, AT1G67190, AT1G48540, AT3G23190, AT1G32980, EXO70H4, AT2G30710, AT3G07500, PUX2, AT5G22590, XTH9, AT2G41330, AT3G54470, RK2, NAC062,
AT5G25040, BPA1, AT4G14600, MAKR5, AT3G45555, FUG1, AT1G56400, AT1G77400, ALDH2B4, BRK1, AT1G53010, AT5G44306, LCR29, AT4G03635, BPC3, AT4G23340, 3BETAHSD/D1, AT1G66460, GGPS1, BG_PPAP, WIN2, AT2G16245, MIR166f, AT2G03250, AT1G72416,
AT3G16060, YSL5, AT1G65370, AT1G01305, AT4G18340, AT1G64610, AT5G33370, MYB104, LOJ, ACA6, AT2G21860, HCS1, AT3G19035, AT5G62800, AT1G04430, AT2G30650, AT3G25030, AT1G70340, AT4G27250, AT3G26430, AT3G50808, AT3G52800, ATMPK13, AT1G55200, POK,
AT4G40042, AT4G37240, AT4G26540, AT3G25130, AT3G02290, AT5G48130, AT1G51370, AT1G67360, WRKY20, AT5G24220, ABCB6, AT2G01818, SPL7, MPK17, AT4G04670, PLP6, AT1G31440, AT3G16780, AT4G36970, ATAUX2-11, AT5G01542, MEF8, AT3G11690, ILL3, AT2G43795,
AT5G38760, TCP20, AT3G27400, AT1G21350, FBH2, AT1G17230, AT2G41550, AT3G45160, EPS1, LOG1, AT1G26430, TRM14, AT3G02880, ARI8, AT4G39630, AT4G03250, AT1G70630, PYL13, AT2G07170, MIR781a, DAG2, SPA4, AT5G49050, AT5G25410, MYB68,
AT3G01570, BIK1, AT5G13980, AT2G26511, AT1G27690, AT1G11370, FOA1, TPL, AT5G51270, AT2G28085, BSK6, AT1G76140, AT4G11570, AT3G18470, ESL1, AT2G01710, SYP73, IQD29, AT4G13370, AT4G18150, PUM4, CGLD27, AT2G28810, AT5G53570, SEP4,
HINT4, MES3, CYCP1;1, AT3G13525, AT2G04675, AT1G68330, AT3G15420, AT5G07740, SFR2, ALE1, AT5G66090, AT3G60300, PBB2, AtIPCS2, AT2G15830, AT5G60720, AT3G57160, AT4G32600, AT5G42405, AT3G15359, WRKY36, AT2G35640, BAS1, RAP2.4, AT2G18930,
AT1G13635, AT5G39120, AT1G27385, AT5G20000, AT5G11770, VEL1, AUG2, AT5G66500, AT4G28260, emb2742, AT1G02074, AT3G56780, AT2G34910, AT1G53980, AT2G25605, AT3G17080, FOLK, AT1G12805, AT4G14301, AT2G37420, AT2G19710, AT1G54200, AT1G30780, AT5G24735, DML2,
GALT1, AT5G41250, ALIS1, AT3G09735, PLL1, AT4G05620, SUR1, FKF1, PSAN, AT1G78865, CIPK21, AT4G26580, AT2G22482, BZIP53, G6PD4, AT1G09200, AT1G61090, AGO3, SHB, AT3G26760, NF-YC8, AT4G39380, AT1G62350, AT2G18410, AGL6,
AT1G70740, AT1G23700, AT4G29970, ERF6, AT4G35070, RIC10, AT1G28060, AT3G16180, AT4G19220, AT3G13770, AT3G20260, GTE7, AT5G07710, UMAMIT8, AT3G29270, AT2G28330, AT2G31005, U3B, AT1G49200, PYD1, AT2G44360, AT4G19450, AT5G55860, AT1G01240, RAB11c,
AT4G23040, IAA9, SPH1, RPL, AT3G60080, ATE2F2, AT1G12540, GSTL3, AT2G23680, TOM20-4, DGR1, AT1G61310, AT1G24090, AT5G42360, AT1G13830, ENODL10, UGT76E1, AT4G31240, AT4G05060, AT1G68410, AT2G13720, AT5G24010, AT5G27890, GONST4, ELC-Like,
TCP9, AT5G41490, AT2G38970, AT3G22720, AT4G14300, TBP1, AT4G37220, NAC023, AT5G06330, AT5G10235, AT4G14020, CLE44, AGO10, AT2G31010, RCI2A, EDA21, AT1G16680, MTM1, CB5-E, AT1G56385, AT2G33509, LAC8, SS2, AT2G42460, PP2-A10,
AT2G29995, MIR167c, ALN, TMT1, AT3G20966, AT5G15670, EMB2719, AT1G47497, AT1G15060, AT5G17960, AT5G05790, VIT1, AT5G09345, AT2G35310, ACD32.1, AT1G63420, PIF3, AT4G00890, AT3G25660, AT1G12380, AT3G15357, AT5G45745, AT2G16360, ATCSA-1, AT2G20470,
AT5G56060, AT5G41470, AT2G36970, ACO1, AT5G01200, UCL1, AT1G68420, AT5G42504, PUM6, THE1, AT1G76620, TMT2, AT1G02610, EXL7, AT1G51200, AT1G20640, AT5G62130, AT1G51520, RCAR3, UMAMIT22, PnsB4, AT5G26090, AT2G37160, AT3G56930, BEE2,
AT1G55360, OBP2, AT5G49200, PRPL11, AT5G35732, MYB117, AT4G36050, AT1G51300, AT5G14210, AT1G09880, AGL12, AT3G59660, LSM6A, LOL1, ARI1, AT2G14440, AT1G54980, MAPKKK5, CRY2, TPLATE, AT4G39290, EGY1, AT3G03510, AT5G20700, APC2,
TMAC2, ASP1, AT3G21390, AT2G43140, AT2G34040, AT3G26511, AT3G01175, COS1, AT2G36220, TCP24, AT5G67290, CYP51G1, AT4G13450, AT4G32700, AT4G10613, TAS2, AT5G56980, AT5G50450, AT3G47250, TOE2, AT1G33480, AT5G60142, AT3G26450, AT4G29420, TOM20-3,
AT2G21195, AT3G59590, AT1G45180, AT3G06142, AT2G15170, AT3G10580, NEK5, PEI1, AT5G38650, AT2G02880, TIM8, DUR, AT5G56880, AT2G34380, AT4G27435, AT5G13130, MEE14, AT4G33290, AT3G08030, AT5G50220, AT5G46850, AT2G27280, AT5G10820, AT3G27230, AT5G25240,
NAP7, AT5G20100, AT1G48590, PLR1, AT3G10190, UMAMIT21, OFP18, AT2G24617, NOL, MIR156a, AT1G12450, AT1G19290, AT5G65687, AT5G03180, AT5G48657, AT2G25530, AT5G28000, UGT75B1, AT1G49840, AT3G16970, AT1G71020, ATSERAT3;1, HOS10, AT2G27140, DAG1,
AT4G28775, AT2G42360, AT2G13126, AT2G39870, AT5G64341, AT2G29790, AT2G32090, AHP3, AT1G08670, AT2G12461, AT2G22930, BGAL1, AT1G80700, AT4G29770, TPS8, AT4G38052, UGT72B3, AT5G26280, RLP23, AT3G26147, AT4G21240, AT5G58930, SK14, AT3G26770, AT1G26420,
AT4G18220, TMKL1, NTRA, AT5G61100, AT2G30450, DREB2C, AT4G03120, AT5G22180, NF-YA2, AT2G25482, AT4G32990, AT4G33440, AT5G45740, NRAMP2, AT4G23670, AT4G34555, DGK6, MEE5, NDB4, AT1G64580, AT3G02490, AT3G42870, ABCB15, AT5G51410, AT1G05805,
AT4G09040, AT4G11450, MTO2, BUBR1, EXLA2, AT5G15265, MLO10, AT1G18530, DOT5, BG1, AT1G06360, AT1G26235, AT4G12820, AT1G67660, AT1G07200, WRKY41, AT5G06685, RIC7, AT1G31258, HA11, AT3G30320, EHD1, AT5G48680, AT2G05330, AT4G02405,
AT5G40860, AT4G04650, PROT2, EDA40, HB25, AT5G42430, AT3G12100, AT4G09950, AT4G01020, LCR42, AT5G18980, AT2G20650, AT3G06890, AT1G03140, AT5G40520, KAN3, SCPL19, AT5G53820, AT3G56430, AT5G09850, AT2G18920, AT5G05598, AT1G50020, AT1G49580, ABI1,
AT5G35450, IDH1, AT1G18050, AT1G63855, AT3G14431, AT4G10260, AT3G29280, AT3G11470, DEL1, AT5G25500, SKOR, AT5G66810, UMAMIT29, AT1G16025, SWI3A, EMB3144, WOX14, AT2G19960, AT3G13594, ARR15, AT3G60520, AT2G22730, AT5G44770, NPU, SCL30,
AT5G19190, AT2G36600, AT1G51970, AT5G03820, AT2G18162, UBC6, AT5G65590, SDG29, AT2G24040, AT4G23870, IRX6, AT1G20680, SCR, PEX12, AT4G08176, NHL2, AT3G11680, TKI1, TCP1, STM, AT5G42250, AT2G13900, MIR168a, BRL2, AT4G35510,
AT4G03140, AT2G44870, PIP1;4, AT3G22436, AL4, AT1G34046, AT5G01870, AT1G49560, AT3G04330, AT3G03550, SUT2, AT1G76954, AT1G25230, AT5G38370, MLP328, AT4G17660, AT1G29790, AT1G60060, AT3G58320, A/N-InvB, cPT6, WIH1, AT3G28600, MIR167a, AT1G77122,
AT1G22170, AT5G01720, AT5G10580, GOX2, UBC36, AT3G45330, CRK27, AT1G23030, GATA6, NKS1, UGT76B1, AT3G12130, AT3G48420, AT5G26330, RLP19, AT3G08947, AT5G09310, CSLA02, AT5G53070, CIB5, AT2G30220, AT2G34123, AT4G34220, AT3G51070, PIL2,
AT2G18180, AT3G28690, AT3G26747, AT1G53163, ECHIA, MES11, CYP704B1, AT5G57130, BBX12, AT3G62960, AT1G55430, AIG2L, AT4G19730, AT2G40480, AT3G17120, TET6, AT2G03180, AT1G24250, AT4G36660, LigB, AT2G40233, CRR28, RAB8, AT4G40040, AT1G30690,
AT4G25433, AT2G36700, AT1G36095, AT5G13760, AT3G19800, AT2G34186, OFP1, AT4G32020, ATL3, AT4G23370, ckl12, AT4G11876, AT3G47050, AT3G06070, AT3G30280, AT3G48440, AT3G14260, AT4G09100, AT4G22900, WAVE5, F8H, RSL4, AT1G62270, AT5G56560, GGT1,
AT1G09980, AT4G11211, AT4G33170, AT1G67120, SUF4, DFL2, AT2G38660, VIP3, MIR395d, AT2G27650, AT3G15900, MIR165b, AT4G39760, AT5G50040, AT3G59580, DAR3, AT2G30350, AT4G31985, AT5G10560, AT4G39900, scpl39, XBAT32, AT1G16635, GLIP3, AT2G40200,
CYCP4;1, AT1G64380, PELPK2, CYP709B1, AT1G69485, AT3G47800, GRI, EMB2279, TRFL10, LEP, AT1G14990, BRXL4, AT5G23390, AT3G58820, BGLU40, B160, ATCHX8, AT5G25840, VIM2, AT2G27940, AT5G52882, JAG, RBOHB, KNAT4, AT5G13810,
AT1G80831, AT3G05540, BRX-LIKE3, ALDH3H1, LON1, AT5G54210, CLE45, AT3G45810, Tic22-III, WNK9, AT4G14320, AT1G15160, AT2G23790, GAUT1, AT5G47790, COPT3, AT3G12180, AT4G33820, LpxK, AGD9, AT4G13990, AT4G37900, EMB1444, AT2G26730, AT4G24204,
HIPP21, AT4G37860, ACT2, AT3G22510, LCR17, RPL27, AT2G45590, AT5G49960, AT3G28620, NCRK, AT3G57480, AT5G47420, RAB28, AT2G35155, AT1G70390, ECT9, ASG5, ERD2, AT5G24680, AT4G23520, AT4G19670, LOX4, AT2G38370, AT4G16710, AT5G49170,
AT5G14370, AT2G45340, WNK5, AT3G45285, GC1, AT1G56660, CIB1, AT3G28956, AT5G14495, AT5G41620, AT1G17780, CYP71B7, AT5G50150, BCE2, AT1G07210, WRKY32, AT5G55430, AT3G46880, ABCC3, AT5G22990, AT1G18290, AT5G24313, AT5G27944, BBX17, AT5G67350,
AT1G19160, AT5G16520, AT1G03320, AT3G61389, MIR844, HSF4, AT1G71828, AT5G55830, ATN, AT5G07490, PLA2-ALPHA, AT5G09461, CYP97A3, AT2G36130, AT2G32785, AT1G49230, RPT6A, IIL1, NUDT17, AT1G18773, scpl3, AT1G80245, AT1G44120, ELF4, AT5G35430,
AT4G23720, SK6, CLE4, HSFB4, AT1G60820, MIR160b, UBP1, AT5G36200, ROT4, SLK1, RUS3, MYB119, AT3G54290, AT5G45950, AT1G67880, AT1G15670, MIF1, EIN2, LCR81, AT5G52650, AT3G46720, AT2G40520, GAT1_2.1, AT5G62820, AT5G24155,
AT5G39770, HBP1, AT2G18140, AT2G24310, AT4G38401, BLH7, EIN3, PWP2, AT2G32850, AT4G26470, FBX2, KCS5, EXT12, AT5G05600, AT1G25500, MYB69, AT5G56050, AT1G17930, ROPGEF13, AGP14, AT3G27809, AT1G18745, AT1G78940, CLE41, AT3G47400,
AT5G08480, AT4G30940, GUS1, MAPKKK16, AT4G13730, AT3G59415, AT4G09432, AT5G60680, ANX2, ARA6, CYP77A4, AT5G08430, LCR68, AT1G02260, HSP60, DELTA-VPE, AT2G22941, HB22, BAG2, MYB60, AT1G30470, ULT2, RNS3, OS9, AT2G01990,
GSTF11, GATA19, TOPP5, ADNT1, AT3G28610, AT5G41380, IQD25, JAZ3, AT5G12470, AT3G48240, AT3G18952, AT4G04315, EDA18, AT3G02070, AT3G08762, TBL8, sks11, pBRP2, AT2G23440, AGP15, APY1, AT1G77580, AT3G45700, AT1G30250, AT1G70185,
CRR6, TY1, AT1G21200, AT4G17200, AGL8, AT5G17440, AT5G60580, MIR396a, AT4G40080, AT2G47790, AT5G44578, AT1G68470, AT2G27700, PHYLLO, AT1G30972, AT2G24230, AT4G35335, RPS9, AT5G51110, EIF4A1, BME3, FUS3, SYTB, AT1G23150, PGI1,
AT3G57810, RIC1, PUP5, AT3G05570, AT3G60700, XIF, ST2A, AT5G27810, AT5G10980, ELIP2, AT5G23170, ACR10, NdhS, AT1G64180, chx28, AT2G31210, FRA8, AT1G63410, AT1G48610, AT1G12423, ABCC4, SAM-2, AT1G50660, AT3G57450, SPDS1,
PHV, U2.2, AT1G12211, AT5G63100, AT2G24470, AT2G31940, AT1G51538, AT2G43445, TADA, AT4G13130, SPL15, CNGC15, IDD11, CRK41, ATPK7, AT2G30362, MIR837, CO, AT2G39950, GLC, GLR2.7, AT1G79030, AT3G49220, ARK3, AT4G31360,
AT3G51620, EXL2, AT1G77480, AT4G20150, emb2726, AT3G20730, AT2G43440, PIR121, FAF4, AT4G28915, AT2G05910, BET10, AT2G30984, SKS1, HVA22B, CYP94C1, AT1G11030, AT5G62900, LSM2, AT3G57930, AT3G15395, APL4, ATMAK3, AT1G57790, AT5G12420,
RGF5, MLP-300B, TK1b, AT2G25697, AT3G46206, AT1G75295, AT1G15240, AT1G55207, AT1G31550, AT1G19930, AT3G13990, AT4G12530, AT2G36550, CRR3, AT3G04590, AT2G20835, AT2G20950, AT3G17410, AT5G41730, SYP72, LHW, EMB1923, AT3G18960, OVA1, AT1G10140,
MYB59, AT1G71810, MAP3KA, LKP2, AT2G21010, AT5G65000, AT4G05018, AT2G04050, BETA-OHASE 1, AT5G48360, AT5G22090, ET2, AT3G23910, AT1G08315, PDLP1, AT3G25700, AT2G25830, LCR, AT1G11820, DUF6, CCB1, AT2G44000, AT5G62576, DRIP1, AT1G29670,
PDE345, AT1G14200, KUOX1, AT1G51530, AT3G52730, ERF-1, AT2G25250, AT2G47310, AT5G06370, AT5G08660, AT3G58230, AT1G70990, AT1G21530, AT5G48470, AT1G03150, AT4G31640, AT5G16870, IAA2, AT4G30470, AT2G16210, AT1G58420, AT2G03000, AT1G29850, AT4G37280, AT3G58400,
AT3G46270, AT1G55800, AT2G27730, PPAN, AT4G38480, CID4, PLIM2b, AT1G61400, AT2G10537, emb2746, AT3G14190, RPS5, AT5G14510, AT1G57906, GH9C2, CAB2, AT5G50801, GRX4, AT3G54390, ST2B, AT2G26230, AT3G58940, AT1G34844, AT5G23350, UNE1,
AT5G56460, AT1G15450, AT3G61820, AT1G26550, PRK1, AT3G10915, AT4G36840, AT5G46550, AT4G26390, AT1G19000, WOX13, AT1G16022, AT3G11370, AT3G16560, AT3G44280, DGK4, AT5G43535, AT1G11970, AT2G24810, AT4G35370, CYP88A3, AT3G26380, TEL1, AT5G25960, RR22,
AT1G48220, SAP130a, AT1G22110, MEKK1, AT1G77010, AT5G04730, GLR2.1, AT3G26782, NINJA, AT3G53770, AT1G30925, AT1G22660, AT1G09575, AT3G06340, AT3G07540, AT2G05294, AT1G53030, AT1G28760, AT3G56840, AT2G17760, POR C, AT3G28330, AT1G55265, AT5G19700, OPR3,
AT1G07680, SWEET4, AT5G55670, AGAL2, PUM13, AGL14, RBX1, CYP71B36, MT2B, AT1G11550, AT1G14180, AT3G25210, AT1G35350, NPH3, AT5G18990, AT1G04500, AT1G23270, AT3G19895, AT4G09160, CKA1, WRKY64, AUG6, GAE6, AT1G13310, MTO3,
AT3G05770, ANX1, SK2, GRP16, RPK1, SUC5, AT3G07870, IDH-VI, AT5G51490, LNG1, AT2G46630, AT4G06490, cpHsc70-2, AT5G16450, BPC2, TBL11, AT5G23970, AT4G26040, AT3G50030, AT4G14250, AT5G62860, AT4G38781, GSTU25, AT4G12850, UTR2,
NADP-ME2, AT3G26935, AT1G28030, AT3G17500, UBP20, AT5G46420, AT1G77830, VHA-E2, AT1G53710, HAT3, AT1G04000, RIP1, BTI2, AT5G63225, LCR48, GATA26, AT1G06840, AT5G26190, IMPA-5, AT1G73900, PHT4;2, UAP56a, AT2G29180, AT3G28243, AT2G14690,
AT4G38670, AT1G75230, AT1G07380, SULTR3;4, AT5G41630, bHLH104, HDA9, AT1G74055, AT1G76360, ABCG25, FPS1, AT5G15560, URH1, AT2G32275, CSLA10, SGA2, MYBC1, MNS2, AT3G63020, AT1G36925, AT3G04860, ASN2, AT2G21530, AT2G43990, AAP7,
AT5G45280, LCR31, MLP168, ATCES1, A/N-InvD, AT3G15380, CARAB-AK-LYS, SAUR24, SIGE, AT4G11670, LOL2, AT2G45300, AT1G24210, AT3G03880, AT3G54760, GSL04, RAB7A, AT3G63233, AT2G27500, NUP1, AT1G12800, UBP1A, AT4G36580, AT4G35263, AT2G45540,
AT3G62422, UTr7, IRE1-1, NANA, AT1G63580, BAG7, AT4G14500, SK4, PRMT7, AT5G09460, AT1G33607, AT4G26675, AT4G19630, DELTA-OAT, AT1G22040, AT4G04750, AT5G44220, HDG4, AT4G20970, AT5G41810, MIR159a, AT2G44120, AT4G24805, AT4G29950, AT4G12360,
AT3G50800, AT1G71870, DAC, IQD14, WAVH2, IPS1, bZIP52, EMB2799, AT3G11773, AT1G73655, AT5G22540, AT2G30050, AT2G28320, AT5G16285, EMB3105, TOM7-2, AT4G38310, AT3G13560, UPL4, SPL10, AT1G73210, AT1G71360, AT5G40970, AT3G66652, AT5G12460,
AT3G25233, AT1G77230, SAC52, AT2G03933, AT1G32910, AGP25, AT2G15590, AT1G76580, TSA1, AT5G46080, NdhN, AT3G49540, AT5G64816, CID7, VPS46.2, AT5G33330, AT3G55780, EDL3, NSP1, AT2G17305, scpl31, AT1G76070, AT2G45850, AT5G18403, GDU4,
AT1G09710, AT2G20723, VLN2, AT4G15430, AT3G23170, AT5G57010, HEB1, ZR3, AT2G29263, AT5G04780, AT5G66560, ERF104, AT1G62045, AT2G03932, AT1G51610, AT4G11800, AT4G35720, IDL1, GMD1, AT5G11410, AT1G58090, NAKR1, OPCL1, GPT, PME44,
MES5, HK1, UBP26, AT2G34240, AT2G05260, GulLO6, MIR166a, UPS1, BNS, BS1, LACS9, AT2G33010, MEE62, FIM1, AT1G04684, MCM5, AT5G03310, AT3G57460, AT1G07520, SYP42, AT3G26460, AT1G72720, AT1G20550, AT4G19400, AT3G01810,
AT3G01960, AT2G19572, AT5G16610, VOZ2, MIR157c, AT5G01430, AT1G69910, AT4G39870, AT1G35516, TAS1A, IRT1, NAC096, AT4G27590, AT5G02700, UBP23, AT5G07800, AT1G74910, AT1G10800, MIR166e, AT5G28520, AT1G15757, PCR11, AT4G03566, LCBK1, AT3G59765,
AT3G44955, bZIP3, AT2G36710, ATG18G, AT1G24068, AT2G19700, iqd15, AT1G68920, AT3G15578, AT4G30040, AT2G25410, AT1G61730, AGL80, AT3G16660, WPP3, CUL1, AT4G22513, AT3G22723, AT4G01760, AT4G29200, AT5G14500, AT1G03746, AT2G36780, CRF4, CLE22,
AT3G25190, AT2G33705, AT1G49310, GLX1, AT4G21865, AT1G52342, AT5G49260, AT2G34510, AT3G52240, LCR75, TIM44-2, AT5G51795, AT2G41233, AT3G59540, AT2G21300, AT1G06690, PRXQ, AT1G71015, AT4G05540, AT5G14030, AT1G52820, AT2G41060, AT5G52750, AT3G51210, AT5G15790,
KT1, LCR41, bZIP58, SRO5, AT5G63410, NRAMP1, SDR1, AT5G05420, AT3G15800, AT3G10880, AT4G36430, AT5G41800, AT3G43610, AT1G13040, SUP, APL2, AT1G51020, AT3G58310, ECA3, TPPE, TRP1, AT1G24310, AT1G16905, AT2G25570, AT3G11760,
AT5G57580, AT4G28300, MCA1, AT-HSFA7B, NAC083, AT5G56530, LFY, AT5G10800, TRM11, AGP31, AT2G29810, AT1G52060, AT5G39850, AT1G50820, HDG12, PTAC14, AT4G14120, SHW1, AT3G45275, ICK3, CLE18, AT2G22145, AT1G24300, TAPX, AT4G23510,
MOL1, AT3G19030, AT5G53330, AT1G58070, AT4G37660, AT5G24130, AT5G14140, AT5G23610, emb1427, AT3G63480, AT5G03890, IPT3, LCR23, HDG10, AT3G07270, AT4G10890, AT4G19440, NAC099, SHR, MORF1, AT5G26220, CRK2, AT4G35870, AT4G19160, PROPEP2,
EXPA20, AT2G46910, AT1G55170, AT1G14020, SCPL32, AT1G66760, AT2G34670, AT4G01575, AT2G40004, TRM15, TAS1B, AT5G55056, AT5G40855, HTA2, AT1G70500, AT5G43790, AT3G26360, AT4G36988, AT5G41100, AT5G66070, MEE23, AT2G01913, GDU6, ACR8, AT4G14548,
GLX2-5, AT3G43250, AT2G33830, AtkdsA1, SNRK2.9, AT2G27402, SBI1, XCP2, AT2G47210, AT1G71480, AT4G28800, AT5G49530, AT5G01445, AT4G09090, PP2-A13, AT1G48400, BZIP27, LINC3, SP1L4, AT5G25330, AT5G21970, AT4G02620, AT2G22160, AT1G62305, VAMP727,
AT3G51720, AT1G77940, AT2G23910, CDF2, AT2G17860, FPS2, AT5G03990, AT5G04980, SARK, NUDX15, AT1G48510, AT3G12730, AT2G16220, SKIP2, ALB3, AT2G03630, TUB5, AT5G01090, ABCB27, AT2G03470, CYP705A32, TAP38, AT3G29636, AT2G01554, AT2G24395,
CAM2, HAB2, AT4G29450, AT5G15000, AT3G48210, AT1G57610, AT5G52547, AT1G08165, VIK, RPL18AA, AT1G61370, AT2G39855, AT5G61445, AT4G18260, AT3G54500, AT2G47200, GSL1, FBA4, AT5G39471, AT1G61890, AT1G35150, PUB43, CPT, AT1G68220, SAUR21,
AT1G52320, BIO1, CYP96A9, AT1G10640, AT3G29255, AT4G24310, AT2G03780, AT5G01030, PHP, CRK3, AT4G24320, ACS, EDA34, MEE11, TET16, AT2G39860, AP4.3A, ATB' DELTA, AT3G22260, AT1G15885, AT2G28310, AT5G40960, MP, AT4G38780, AT1G73810,
AT1G55840, AT3G02770, AT3G13277, AT3G44150, bZIP7, AT1G51110, APS2, BGAL3, AT3G03100, AT2G02400, GOS11, AT5G60945, AT2G39390, AT4G37550, OFP5, AT3G07320, AT5G10350, AT1G62880, AT4G29650, AT1G08890, AT1G64760, AT1G62500, AT3G13820, GATA12, AT4G32250,
AT1G03670, GUS3, AT5G47920, AT1G29980, AT5G45020, AT2G21680, AT5G58120, IMPA-7, AT5G43210, AT3G50810, AT5G17080, AT3G04820, AT3G16880, GAE4, HKT1, RHF2A, AT5G55507, AT5G40470, AT4G19950, AT2G04070, CIPK4, AT5G06043, AT1G51820, AT3G54550, AT2G23321,
NF-YC5, AT3G54160, AT4G08630, MUB4, AT4G39230, AT5G08340, AT4G13266, AT1G26730, ALL1, AT5G26710, POLGAMMA1, AT4G03827, AT4G37080, AT3G19410, AT5G04885, AT4G08850, AT1G23940, MUR4, SUT4, AT1G04990, AT2G28410, AT1G13605, AT2G38610, GID1A, PDH-E1 ALPHA,
RLP56, IAA18, GLYI8, AT5G63500, MSRB2, AT5G64400, NRT1.9, AT1G28306, AT4G38250, AT5G14980, AT1G36100, AT3G25727, AT1G72600, AT1G26930, AT2G05510, AT5G65290, AT3G11640, AT5G33806, AT1G65032, PP2-B5, AT1G26680, AT4G09660, IDD2, AT5G01365, AT3G52610,
AT3G52480, ABI3, AT5G04350, ATRZ-1A, AT3G22870, AT1G66500, DL1C, AT5G56790, emb1381, SDG35, AT3G04300, NTL9, AT1G15350, AT1G17620, AT1G06510, MC1, AT3G57120, CNGC5, TPS4, FDM1, DML1, AT5G17850, AT4G13550, AT3G25750, AT2G20722,
AT2G24545, AT5G47160, AT4G18205, AT1G29950, MEE44, PRAF1, AT4G38050, AT1G72490, AT1G02070, CPK25, PI, RHA2B, AT1G13607, GYRB3, AT4G02180, AT4G21910, AT2G24950, AT5G60285, AT1G68400, AT3G07185, AT3G48450, AT1G60160, ACS7, UBL5, P4H2,
PAD3, EC1.2, AT4G15990, AT5G18640, ITPK4, AT5G07940, AT2G45460, AT3G16530, PBRP, FIO1, AT1G21800, AT1G15770, AT1G14460, BSK8, PNP-A, NF-YB8, AT5G18650, TOC132, AT5G07790, AT2G34290, MIR831, SLK2, TIM50, AT2G17880, AT5G65005,
AT5G58110, AT1G77930, AT5G64780, POLGAMMA2, AATP1, AT4G11120, AT5G38960, MKS1, AT5G11360, AT5G01440, CEL3, AT4G03115, AT5G27930, BZO2H3, AT1G44020, AT3G16960, bZIP19, ARR7, GRF4, AT2G20613, AT1G58602, AT3G61390, AT4G39750, PFI, AT1G16750,
AT1G28305, HAI1, AT1G36920, AT3G58080, AT2G33006, HSA32, AT5G02760, MYB86, LCR57, AT1G09645, AT5G11580, HEMG2, AT2G46890, BRL3, AT4G39753, AT5G45540, AT1G58242, ASA1, AT3G58420, AT1G12120, AT4G24300, PEPR2, AT4G13360, AT5G22210, AT4G12825,
SDH4, UXS6, AT4G08330, ICK1, SLD2, AT3G53235, APS3, AT3G48060, AR192, SDN2, AT5G49350, AT4G36080, AT3G18410, AT1G68568, RMA2, WRKY49, LIP1, AT3G22022, AT3G63290, AT3G09010, MYB100, VPS28-1, AT2G46900, RBP47C', AT1G64830,
DCL3, AT3G01130, NPY3, AT1G73610, AT2G11010, EMB2369, AFB4, MAPKKK6, AT2G18860, AT2G35360, CYP81K1, CYP79A2, RFR1, NIP1, AT4G10895, LCR39, AT2G18530, AT1G06137, AT4G11560, AT3G58760, AT3G55940, PAP21, AT2G34810, AT1G68960, AT1G70200,
LTI30, AT5G22530, ATL4, RGLG2, AT4G26950, AT4G00960, MYB5, AT4G32160, AT3G50050, AT1G55590, AT3G57990, AT4G02220, AT5G49850, AT5G66053, AT5G06490, ENOC, AT5G16950, AT3G22770, AT1G17570, AT5G40348, AT1G77145, AT1G76250, AT5G01020, AT5G25590, IRE1A,
AT1G25300, HCHIB, AT3G11880, PUM3, AT5G45000, AT1G23201, AT4G26701, AT3G43402, ABCC5, AT5G39880, AT1G14430, AT2G12405, B120, ACAT2, AT1G32740, AT1G11120, AT5G50900, UBQ3, NRT1:2, AT4G36270, AT3G07690, UMAMIT45, TAS1C, AT2G37780, AT1G05290,
IQD13, AT4G15670, DFC, TAG1, C/VIF2, AT5G55270, AT2G06420, ARD3, AT4G31280, AT2G21380, MSL5, AT5G14940, AT4G29490, AT3G15780, MYB102, AT1G78180, AT3G47380, FAS2, SLAH2, MYB50, AT3G26561, AT3G59070, PP2-A2, AT3G57780, AT1G47670,
VAMP725, AT3G12350, NUDT11, TAF11b, AT4G20040, AT1G73400, AT3G41761, AT5G51800, MYB33, WRKY27, ALDH3F1, AT4G11440, COP1, AT1G59550, AT2G41170, AT5G22660, AT2G34950, AT5G50915, AT1G70130, AT5G05365, GCP1, AT5G64820, CDKD1;1, AT1G61550, AT5G24710,
AT3G24610, AT2G26270, AT1G20810, ABCB1, MES7, NST1, AT3G16820, AT4G35987, AT5G03750, ChiC, ACT11, AT5G16567, AT2G19300, AT5G64190, AT5G09445, GBF6, AT5G63135, AT1G63080, FH8, RALFL13, GLL22, AT5G01050, LPP3, AT1G33790, AT4G32475,
AT2G36520, AT4G14820, AT1G65483, AT2G13450, AT3G22600, TRM12, AT1G05640
